Organism: Homo sapiens
Source: Enrichr library DisGeNET
Set type: genes associated with a disease
Resource: https://www.disgenet.org

Genes (9):
CALCA FHL5 SUGCT PRDM16 TGFBR2 HTR2A ESR1 TRPM8 LRP1

Set: Status Migrainosus
